muscle tissue development
Caenorhabditis elegans, Gene Ontology annotations

The progression of muscle tissue over time, from its initial formation to its mature state. Muscle tissue is a contractile tissue made up of actin and myosin fibers.

Identifier: GO:0060537
Parent terms: is a tissue development; is a animal gross anatomical part developmental process
Aspect: biological process
Evidence codes: IMP mutant phenotype

Genes annotated directly (1):
- daf-16 (Forkhead box protein O): involved in, IMP PMID:18397876
